Gene set: GRIK3 IDG ionchannel ARCHS4 coexpression
Species: Homo sapiens
Database: Enrichr library ARCHS4 IDG Coexp
Set type: genes whose expression correlates most with the named gene across public RNA-seq samples
Resource: http://amp.pharm.mssm.edu/archs4

Genes (299):
ABAT, AC018442.1, AC079753.4, ACAP3, ADCY1, ADCYAP1R1, ADD2, ADGRB2, ADGRB3, ADGRL1, ADGRL3, ADORA1, AGAP1, AMER2, ANK2, APBA1, APBA2, APC, APC2, ARHGAP21, ARHGAP33, ARHGAP35, ARHGEF4, ARHGEF7, ARL10,
ARNT2, ASIC4, ASTN1, ATN1, ATP1A3, ATP1B2, ATP6V0E2, ATP8A2, ATP9A, B3GAT1, B4GALNT1, B4GALNT4, BCAN, BCL11A, BRSK1, BRSK2, BSN, C14orf132, C1QL1, CACNA1A, CACNA1B, CACNA1G, CACNG4, CADM3, CADM4,
CAMKV, CARMIL3, CDH8, CDK5R1, CELF3, CELSR2, CELSR3, CEP170, CERS1, CHRM1, CHRM4, CHST1, CIC, CLASP2, CLIP2, CLIP3, CLSTN1, CLSTN3, CNTN1, CNTNAP2, CORO2B, CRMP1, CSMD1, CSMD2, CSPG5,
CSRNP3, CTNNA2, CTNND2, CTTNBP2, DAAM2, DCHS1, DCLK1, DCLK2, DCX, DDR1, DISP3, DLG2, DLG4, DLGAP1, DLGAP3, DNAJC6, DPP6, DPYSL2, DPYSL3, DPYSL5, DSCAML1, EFR3B, ELOA3P, ENO2, FAHD2P1,
FAM131B, FAM168A, FAM181B, FAM219A, FAT3, FEZ1, FMNL2, FOXG1, FUT9, FXYD6, GABBR1, GABRA2, GAS7, GDI1, GFAP, GNAO1, GNG2, GPR12, GPRC5B, GPRIN1, GRIA2, GRIK4, GRIK5, GRIN2B, GRM5,
GUCY1A2, HECTD4, HPCAL4, HRH3, IGSF9, IGSF9B, JPH4, KALRN, KCNA2, KCNF1, KCNJ10, KCNQ2, KIAA1549L, KIDINS220, KIF1A, KIF1B, KIF21B, KIF3C, KIF5A, LHFPL4, LMO3, LMTK3, LONRF2, LRIG1, LRP4,
LRRC7, LSAMP, LTBP3, LZTS1, MAGED4B, MAP2, MAPK8IP1, MAPK8IP2, MAPT, MATCAP1, MCF2L, MEGF8, MICAL3, MPPED1, MROH7, MTCL2, MTSS2, MYT1L, NAV2, NBEA, NCAM1, NCAN, NDP, NDRG2, NDRG4,
NFASC, NFIA, NFIB, NKAIN1, NLGN2, NLGN3, NMNAT2, NOL4, NPTXR, NRCAM, NRN1, NRXN2, NRXN3, NSG2, NTRK3, NUDT3, NYAP1, OLFM1, OLFM2, OLIG1, OLIG2, OPCML, PACS2, PCDHB16, PCDHGB2,
PCDHGC3, PCDHGC4, PCDHGC5, PCLO, PDE10A, PDZD4, PHACTR3, PHF24, PIP4K2B, PKD1, PLXNA2, PLXNA4, PLXNB3, PMP2, PPFIA2, PPP2R2B, PRR36, PRRC2B, PRRT2, PSD2, PTPN5, PTPRD, PTPRS, RAB3A, RAB6B,
RALYL, RBFOX1, REEP1, RGMA, RHBDL3, RIMS4, RP11-536C10.3, RP3-403A15.5, RP4-809F4.1, RTN1, RTN3, RUNDC3A, RUNX1T1, RUSC2, S100B, SALL3, SCAMP5, SCD5, SCN3A, SCN3B, SCN8A, SDC3, SEPTIN3, SEPTIN5, SEZ6,
SH3GL2, SHANK1, SHC2, SHC3, SLC12A5, SLC22A14, SLC22A17, SLC6A17, SLIT1, SLITRK3, SNAP91, SOX5, SOX8, SPARCL1, SPTAN1, SPTBN4, SRCIN1, ST8SIA5, STMN3, STXBP1, SV2A, SYNGAP1, SYT1, SYT11, TAFA5,
TEX101, THRA, TMEM151B, TMEM178B, TMEM179, TMEM59L, TMOD2, TNR, TRIB2, TRIM2, TRIM9, TTBK1, TUB, TUBB3, UNC13A, UNC5A, WNK2, WSCD1, XPR1, ZDHHC22, ZNF532, ZNF536, ZNF585B, ZNF704
